# histone H3K4 monomethyltransferase activity

Organism: Canis lupus familiaris
Source: Gene Ontology annotations
Aspect: molecular function
Evidence codes: IBA biological aspect of ancestor; IEA electronic annotation

Catalysis of the reaction: L-lysyl4-[histone H3] + S-adenosyl-L-methionine = H+ + N6-methyl-L-lysyl4-[histone H3] + S-adenosyl-L-homocysteine. This reaction is the addition of a single methyl group to the unmethylated lysine residue at position 4 of histone H3, producing histone H3K4me.

Genes annotated directly (1):
- KMT2D (lysine methyltransferase 2D): enables, IEA; IBA

Genes annotated directly: enables, IEA (6):
- KMT2A (lysine methyltransferase 2A)
- KMT2B (lysine methyltransferase 2B)
- SETD1A (SET domain containing 1A, histone lysine methyltransferase)
- SETD1B (SET domain containing 1B, histone lysine methyltransferase)
- SETD4 (SET domain containing 4)
- SETD7 (SET domain containing 7, histone lysine methyltransferase)

Identifier: GO:0140945
Synonyms: histone H3K4 monomethylase activity; histone lysine N-monomethyltransferase activity (H3-K4 specific)
Parent terms: is a histone H3K4 methyltransferase activity
